# Extrapulmonary bronchus_CT1_pulmonary ionocyte

Organism: Homo sapiens
Source: Harmonizome dataset HuBMAP ASCT+B Annotations
Set type: cell type
Association: gene-cell type associations from curated genetic association studies
Measurement: association by various assays and literature curation

Genes (10):
ASCL3, BSND, CDH1, CFTR, CLCNKB, ELF3, EPCAM, FOXI1, FXYD3, TSPAN1

Link: http://purl.obolibrary.org/obo/CL_0017000
